Gene list: tumor vasculature
Species: Homo sapiens
Database: Enrichr library DisGeNET
Set type: genes associated with a disease
Resource: https://www.disgenet.org

Genes (128):
ABCB1 ABCG2 ADAM12 ADGRA2 ADM AMD1 AMD1P2 ANGPT1 ANGPT2 ANPEP ANTXR1 ANTXR2 ANXA1 ANXA5 APLNR BCL2 CALD1 CAPN5 CCN1 CD248 CD276 CD34 CDCP1 CDH11 CDH13
CLEC14A CNTN5 CNTN6 COL18A1 CTH CXCL10 CXCR1 CXCR2 CXCR4 DCK DES DHCR24 DLL4 EDNRB EFNA1 EIF5A2 ENG EPHA2 EPHB2 EPO EPOR F3 FASN FGFR1 FH
FLT1 GABPA GFM1 HIF1A IFNA1 IFNA13 IFNB1 IGF1 IL13RA2 IL4 IL6 KDR KLRC4-KLRK1 KLRK1 LDHA MAP2K1 MAPK1 MCHR2 MDM2 MET MIR31 MIR484 MMP2 MMP9 MRC1
NES NFE2L2 NOS3 NTN4 NUCLEOLIN PAPPA PDGFRB PECAM1 PF4 PIK3CA PIK3CB PIK3CD PIK3CG PLAU PLG PLXND1 PNP POMC PRAP1 PRDM1 PROM1 PTN PTP4A3 RAE1 RCAN1
RTN4R SELE SELP SEMA3A SEMA6A SERPINE1 SMR3B STAB1 STAT3 STK11 TEK TFRC TGFBI THAS THBS1 TIMP2 TM4SF1 TM7SF2 TNF TNFRSF10B TNFSF10 TNFSF15 TRPC5 TRPV4 VASP
VEGFA VEGFB VPS51
